second-messenger-mediated signaling (GO:0019932)
Danio rerio, FishEnrichr library GO Biological Process 2018

Set type: genes annotated to a Gene Ontology biological process

Genes (47):
ackr3a ackr3b ackr4a ackr4b bcl2l10 cabz01093075 calm1a calml4a calml4b ccr10 ccr11 ccr12a ccr12b ccr6a ccr6b ccr7 ccr8 ccr9a ccr9b cetn2 cetn3 cetn4 cmklr1 cxcr2 cxcr3
cxcr4a cxcr4b cxcr5 efcab11 inpp5l ksr2 LOC101887081 mcu nos1 nos2a nos2b ora5 ppp1r9a ppp1r9ba ppp1r9bb rxfp3 samd14 selenon si:ch73-160i9 tpcn2 xcr1a.1 xcr1b
